Trp53
Mus musculus, miEAA, TransmiR Transcription factors precursor

microRNAs (45):
- mmu-mir-34c
- mmu-mir-6902
- mmu-mir-3084-1
- mmu-mir-6967-2
- mmu-mir-150
- mmu-mir-1954
- mmu-mir-682
- mmu-mir-6996
- mmu-mir-6337
- mmu-mir-7070
- mmu-mir-101c
- mmu-mir-7674
- mmu-mir-8115
- mmu-mir-6236
- mmu-mir-2139
- mmu-mir-7687
- mmu-mir-677
- mmu-mir-12185
- mmu-mir-698
- mmu-mir-7002
- mmu-mir-34b
- mmu-mir-6967-1
- mmu-mir-3066
- mmu-mir-3473d
- mmu-mir-5134
- mmu-mir-100
- mmu-mir-3057
- mmu-mir-6900
- mmu-mir-1929
- mmu-mir-33
- mmu-mir-25
- mmu-mir-7033
- mmu-mir-687
- mmu-mir-6345
- mmu-mir-106b
- mmu-mir-499
- mmu-mir-146a
- mmu-mir-6353
- mmu-mir-93
- mmu-mir-6965
- mmu-mir-7017
- mmu-mir-6990
- mmu-mir-3094
- mmu-mir-7073
- mmu-mir-301a
